dendrite cytoplasm
Bos taurus, Gene Ontology annotations

All of the contents of a dendrite, excluding the surrounding plasma membrane.

Identifier: GO:0032839
Synonyms: dendritic cytoplasm
Parent terms: is a neuron projection cytoplasm; part of dendrite
Aspect: cellular component
Evidence codes: IDA direct assay; IEA electronic annotation; ISS sequence or structural similarity

Genes annotated directly (2):
- PPP1R1B (protein phosphatase 1 regulatory inhibitor subunit 1B): located in, IDA PMID:6319625
- SOD1 (superoxide dismutase 1): located in, IDA PMID:17324120; ISS

Genes annotated directly: located in, IEA (7):
KIFAP3 STAU2 UHMK1 KIF5A LRRK2 KIF5C KIF3B
